Organism: Homo sapiens
Source: miEAA, GO Annotations indirect mature

microRNAs (118):
- hsa-miR-363-3p
- hsa-miR-139-3p
- hsa-miR-548p
- hsa-miR-8082
- hsa-miR-8073
- hsa-miR-500b-3p
- hsa-miR-4659b-5p
- hsa-miR-500a-3p
- hsa-miR-143-5p
- hsa-miR-6753-5p
- hsa-miR-4534
- hsa-miR-496
- hsa-miR-498-5p
- hsa-miR-4786-5p
- hsa-miR-504-3p
- hsa-miR-18a-5p
- hsa-miR-6879-3p
- hsa-miR-4468
- hsa-miR-3664-5p
- hsa-miR-215-3p
- hsa-miR-6837-5p
- hsa-miR-3667-3p
- hsa-miR-124-3p
- hsa-miR-606
- hsa-miR-3681-3p
- hsa-miR-661
- hsa-miR-3156-5p
- hsa-miR-767-5p
- hsa-miR-4735-3p
- hsa-miR-18b-5p
- hsa-miR-4710
- hsa-miR-26b-5p
- hsa-miR-7854-3p
- hsa-miR-514a-5p
- hsa-miR-4314
- hsa-miR-7703
- hsa-miR-4784
- hsa-miR-4676-5p
- hsa-miR-3150b-3p
- hsa-miR-205-3p
- hsa-miR-4486
- hsa-miR-6499-3p
- hsa-miR-1253
- hsa-miR-6502-3p
- hsa-miR-221-5p
- hsa-miR-6512-3p
- hsa-miR-32-5p
- hsa-miR-4793-5p
- hsa-miR-101-3p
- hsa-miR-526b-5p
- hsa-miR-4695-3p
- hsa-miR-4649-5p
- hsa-miR-4742-3p
- hsa-miR-6807-5p
- hsa-miR-216a-3p
- hsa-miR-6879-5p
- hsa-miR-548aj-5p
- hsa-miR-4709-3p
- hsa-miR-6734-3p
- hsa-miR-6858-5p
- hsa-miR-5698
- hsa-miR-6735-5p
- hsa-miR-128-3p
- hsa-miR-6720-5p
- hsa-miR-92b-3p
- hsa-miR-6888-5p
- hsa-miR-181a-5p
- hsa-miR-1288-5p
- hsa-miR-4436b-3p
- hsa-miR-4714-5p
- hsa-miR-3135b
- hsa-miR-4477a
- hsa-miR-3916
- hsa-miR-367-3p
- hsa-miR-219b-3p
- hsa-miR-3125
- hsa-miR-34a-5p
- hsa-miR-508-5p
- hsa-miR-6849-3p
- hsa-miR-7161-3p
- hsa-miR-7-5p
- hsa-miR-4430
- hsa-miR-92a-3p
- hsa-miR-5186
- hsa-miR-513b-5p
- hsa-miR-25-3p
- hsa-miR-3652
- hsa-miR-4753-5p
- hsa-miR-4632-5p
- hsa-miR-122-5p
- hsa-miR-575
- hsa-miR-6717-5p
- hsa-miR-3185
- hsa-miR-4272
- hsa-miR-4659a-5p
- hsa-miR-219a-2-3p
- hsa-miR-939-3p
- hsa-miR-548f-5p
- hsa-miR-6729-5p
- hsa-miR-7843-5p
- hsa-miR-548x-5p
- hsa-miR-548g-5p
- hsa-miR-664a-5p
- hsa-miR-582-5p
- hsa-miR-5197-3p
- hsa-miR-6859-5p
- hsa-miR-4680-3p
- hsa-miR-4794
- hsa-miR-3157-5p
- hsa-miR-506-3p
- hsa-miR-6773-3p
- hsa-miR-4685-5p
- hsa-miR-6715b-3p
- hsa-miR-4689
- hsa-miR-4802-3p
- hsa-miR-4793-3p
- hsa-miR-8055
- hsa-miR-766-3p

microRNA set: UDP-N-acetylglucosamine transferase complex (GO:0043541)
